prune
Homo sapiens, Harmonizome dataset GeneRIF Biological Term Annotations

prune exopolyphosphatase. This gene encodes a member of the DHH protein superfamily of phosphoesterases. This protein has been found to function as both a nucleotide phosphodiesterase and an exopolyphosphatase. This protein is believed to stimulate cancer progression and metastases through the induction of cell motility. A pseuodgene has been identified on chromosome 13. Alternative splicing results in multiple transcript variants. [provided by RefSeq, Dec 2014] (NCBI Entrez Gene Database, 58497)

Set type: biological term
Association: gene-biological term associations from literature-supported statements describing functions of genes
Measurement: association by literature curation

Genes (2):
- HNF1B (HNF1 homeobox B)
- PRUNE1 (prune exopolyphosphatase 1)
